Organism: Homo sapiens
Source: DisGeNET, curated associations
Class: Disease or Syndrome

Associated genes (12):
- SCN5A (sodium voltage-gated channel alpha subunit 5): score 0.80; CTD, GENOMICS_ENGLAND, UNIPROT; 4 papers
- SLC6A4 (solute carrier family 6 member 4): score 0.80; CTD, GENOMICS_ENGLAND; 2 papers
- CAV3 (caveolin 3): score 0.55; GENOMICS_ENGLAND, UNIPROT; 1 papers
- KCNJ8 (potassium inwardly rectifying channel subfamily J member 8): score 0.51; GENOMICS_ENGLAND, UNIPROT; 1 papers
- ACADM (acyl-CoA dehydrogenase medium chain): score 0.40; GENOMICS_ENGLAND; 0 papers
- MAOA (monoamine oxidase A): score 0.37; GENOMICS_ENGLAND; 1 papers
- PHOX2B (paired like homeobox 2B): score 0.35; GENOMICS_ENGLAND; 0 papers
- AQP4 (aquaporin 4): score 0.33; GENOMICS_ENGLAND; 1 papers
- FEV (FEV transcription factor, ETS family member): score 0.32; GENOMICS_ENGLAND; 0 papers
- CHRNA7 (cholinergic receptor nicotinic alpha 7 subunit): score 0.30; CTD; 1 papers
- CHRNB2 (cholinergic receptor nicotinic beta 2 subunit): score 0.30; CTD; 1 papers
- SCN1B (sodium voltage-gated channel beta subunit 1): score 0.30; CTD; 1 papers

Disease: Sudden infant death syndrome
UMLS: C0038644
